Gene set: Acquired foot deformities
Species: Homo sapiens
Database: Enrichr library PheWeb 2019
Set type: genes mapped to variants associated with a trait
Resource: http://pheweb.sph.umich.edu/

Genes (18):
AXIN1 BAD CAB39L CCDC88B DROSHA FLT4 GOT2 GPR137 GRID2 IGSF11 LYZL1 MACROD1 PGRMC2 SNX29 SRRM1 STIP1 TGM6 TMEM237
